Organism: Homo sapiens
Source: ChEA3 tissue library, other lower GI
Content: genes co-expressed with the factor in samples of this tissue

Co-expressed genes (300):
CDC42P5, RPL32P34, IGLV7-46, UTP4, RPS3AP33, MINAR2, HMGB3P27, OR7E163P, GAGE2E, MTND4P2, RP5-854E16.2, AC000095.9, SPINK6, AMY2A, LARP1P1, SDR16C6P, VDAC1P3, KRT19P2, TRAV22, IGHV1-24, SETP2, RP11-95M15.2, IGKV2D-30, CFAP161, AC008069.2,
RPL12P7, TP53AIP1, RPL23AP43, LRRC71, AC138035.3, CH17-124M20.1, RP11-794P6.2, TSACC, ASB9P1, RP11-290L7.3, LRRC23, RP11-578F21.6, CHRNB3, RPL7AP4, CCDC60, DNAAF3, KRT8P8, BCAS2P2, CFAP210, C11orf97, TSNAXIP1, XXBAC-BCX105G6.12, C1orf87, CTB-85P21.1, SETP21,
RPL35AP19, HNRNPUP1, PAXX, ACTBP2, MUC21, RP11-57B24.1, GLRX3P2, ABC7-42404400C24.1, AP000350.10, LMX1B, RTN4RL1, CCDC33, FAM221B, RP11-730A19.5, ARL4AP2, RP11-360O19.5, CTC-428G20.1, PVRIG2P, CFAP95, C9orf50, CFAP53, CIMIP1, HOATZ, RP11-235E17.2, AC024592.12,
ZNF169, RPL23AP75, LRRC37A5P, CCDC78, TLE1P1, RP11-558O12.1, RP11-79L9.2, CTC-463N11.1, IGHVII-30-43, SPMIP6, PRR27, CIBAR2, TMEM91, PDILT, OR1AB1P, CD300LB, DRC7, ODAD2, ARL11, CFAP206, GABRR1, APBB3, CRYBB2, AC004381.6, CDKL4,
CFAP107, CTF2P, FANK1, RP11-296A18.5, RPL4P6, AC006486.9, AC104532.2, LPAR3, RP11-397G5.2, HSP90AB4P, DRC10, WDR38, CTB-75G16.1, CFAP144, HMGB1P24, HMGB1P26, RP11-709P2.1, ROPN1L, DMKN, RP11-294O2.1, MNS1, AC010287.1, FDPSP2, RP11-1029M24.1, SPEF1,
EIF3EP2, MBL3P, SEC63P1, MORN5, P2RY4, TMEM145, MZB1, AL590762.6, DRC1, MMEL1, RPL12P4, STOML3, CFAP96, DPPA4, TRIM50, DRC2, CACNA1F, CAPSL, SPATS2, CALML4, DYNLRB2, KDM2B, SP3P, ZBTB8OSP1, XPNPEP3,
CCDC34, KIF19, GNL3LP1, ELAVL1, H1-8, RPL35P3, AC019178.2, TPPP3, CBY2, MS4A8, MYCBPAP, OFD1P11Y, RPL6P2, RP11-366M4.17, CFAP73, RP13-926M18.1, AC111200.2, AC007679.1, TRAPPC2P2, OR4F5, VENTXP3, RP11-460N20.7, ABHD17AP4, RP11-428G5.1, IRF3,
RP11-566K19.9, AC074141.1, DACT2, CFAP126, STK10, ZNF859P, TEKT2, CTD-2545G14.7, RPL6P25, AC004461.4, CFAP157, AC108479.2, SLC13A5, OR2D3, TMEM190, GSTA3, MAPRE3, KRT8P28, RP11-398J16.1, SAXO4, FBXW4P1, SNTN, RP11-6K23.1, RP11-445N18.3, RP11-616K22.1,
C2orf81, RP1-191J18.65, FEN1P1, RCC2P3, ALG1L5P, BTBD10P1, RP11-1H8.4, KRT82, CTAG1B, EEF1A1P29, ABCB10P3, HSPBP1, KLHDC4, NLRP4, RP11-104H15.12, RP11-536P16.5, DYNLT2B, CTAG1A, AC004985.12, CCDC187, AC116050.1, RPS7P8, ZNF610, CTB-134H23.2, VN2R19P,
GGA1, CETN2, AC004938.5, RP11-934B9.3, ENDOV, YBX1P7, DNAJB13, RP1-217P22.2, RP11-193H5.2, TUBA4B, PFN4, DAP3P2, MORN2, HMGB3P22, PRKAG3, PCMTD1P1, GAPDHP70, KRTAP5-10, CDHR4, DNALI1, C15orf40, RP11-416N13.1, FAM81B, HYAL4, AL772307.1,
OTUD6A, PPP5D1P, CFAP46, ZNF837, CTD-2550O8.5, AF013593.1, PRSS44P, PSMD4P1, MARK2P9, ANKUB1, CFAP52, SPMIP2, PBX4, RPSAP45, CFAP251, FHAD1, RP11-359I18.1, SPACA6, CCDC177, RNF8, KCTD1, CFAP276, ANKRD66, CLEC3A, WDR31,
AC020983.5, UBE2HP1, LONP1, DRC3, CTD-3092A11.1, CIMAP1B, LRRC69, PUM3, CIMIP2C, SPAG4, PIGUP1, SPOUT1, MYO5BP1, SNRPCP6, RP11-101E19.8, RP1-281H8.3, LRRC46, MAPK15, GPS2P1, CFAP45, RAB36, GPRC5D, TTC9B, SPAG8, MOCS3

Transcription factor: KLF17 (KLF transcription factor 17)
